# MP:0000926 absent floor plate

Organism: Mus musculus
Source: Enrichr library MGI Mammalian Phenotype 2017
Set type: genes associated with a phenotype

Genes (16):
Disp1, Arl13b, Foxa2, Rbl2, Tmem107, Stil, Intu, Gli2, Ift88, Hhat, Tctn2, Itgb8, Tctn1, Nodal, Ift57, Rpgrip1l
